Herbimycin
Homo sapiens, DSigDB

Evidence: ChEMBL activity

Targets (1):
- HSP90AA1 (heat shock protein 90 alpha family class A member 1)
